# TGIF2 (TGFB induced factor homeobox 2) (part 2 of 2)

Organism: Homo sapiens
Source: TFLink, small- and large-scale evidence

Targets, continued:
QTRT1, PEX39, SERPINF1, TIPIN, NAPEPLD, FMNL2, GAN, PCK2, ZNF768, GID8, EML4, ZC3H7B, RGS12, TAF11, BCAP31, STK16, TET1, COG8, FKBP7, FDXR, NT5C3A, DEMA1, TSPAN10, DNAAF4, PHF5A,
IFT38, APLF, TRMT11, NUDT6, ABCE1, GSAP, PIGF, PCSK7, IQGAP2, EXOSC9, RFT1, CCDC85B, AK3, BPHL, MCL1, CCDC86, CPD, KCTD7, AAR2, CBY1, RNASE8, HGH1, TULP2, CHAF1A, TM9SF4,
CEP70, ZNF142, GMCL1, CHMP4B, FSD1, SLC35D1, AGFG2, NOB1, DDX19B, WFDC3, CLDN16, HSP90AB1, COMMD6, L2HGDH, HINT3, HMMR, ZHX3, FNIP1, MOGAT3, CSNK1G3, PHF1, EIF2AK1, C5orf34, APOO, MXD3,
POU4F1, TCP11L2, FAM89B, CMTM8, RIC1, BABAM2, GTF2F2, CPAP, ABCF1, TNRC18, BRSK1, UFD1, NEK9, LMAN1L, ARCN1, NUBP2, ISM1, YES1, LIME1, ZBTB40, RPL6, LATS2, ACTL6B, TMBIM6, GLTPD2,
CREBZF, TRAPPC14, RPS21, PALB2, TACC3, ITGAE, SPEG, F10, AURKA, CNP, MDP1, CHDH, COPS8, CEP126, C19orf73, SNRPD1, TMEM14B, SPAST, ZBED8L, RALGAPA1, CTSB, HEXA, TSLIG3C, MIPEP, RRP36,
NR1D1, TAF6, SYNCRIP, NDUFA12, METTL2A, IDH1, HES4, SH3BP1, PODXL2, ZNF529, SLC25A3, RPS24, TRIAP1, CSKMT, GLYCTK, JRKL, TBC1D4, EXOSC3, EXOSC5, LARS2, PDCD11, COPE, USP39, YWHAH, DVL2,
CCNB2, ARF6, ELP1, USP9X, DCTN1, UQCC6, LCORL, LMF2, ID2, SNRNP200, ZNHIT1, UBE2F-SCLY, NOP9, TRIM40, UNG, POGLUT2, MCM8, TRAPPC11, ZBTB17, SRPRA, ESPNL, HIGD1A, TAF5, ERI1, DENND6A,
NF2, RBM15, TMTC4, MTMR9, NRAS, MYBBP1A, ACSL3, PARL, AVPI1, ZSCAN2, FBXL17, DLG4, ZNF620, CUX1, NDC80, CTSH, ISL2, C2CD5, RPL8, PIPOX, PNO1, PPP1CB, ARRDC4, GNL3, GTF3C2,
REXO2, EIF3D, GET3, WDR62, APOB, FGD6, VPS16, CDK5RAP1, USP15, DCUN1D4, NEU4, CBFB, TIMM10B, SLTM, MGRN1, NDUFA2, KDM3A, NAT10, HSPE1, FDX2, ASB1, SPATA33, TEX38, GFER, VPS29,
NAA20, NCAPG, MOGAT1, GTSE1, HELZ, PLAG1, ST3GAL2, PAK1IP1, SP2, DNAJC25-GNG10, SECISBP2L, ARID3B, ELOB, ECE2, ANKRD24, AARS1, SLC25A13, TMEM267, HSPA1L, GSTA4, TPRKB, SUOX, FBXO22, SMARCD2, STXBP5,
ATG9A, MIDN, MAFB, EXOSC4, CD72, OTUB1, LAPTM4A, ZNF724, BFSP1, CTXN2, ODC1, RAB11B, MCM7, BOD1L1, ZNF440, H2BC17, UBA52, TMEM50B, GPI, ALG1, NLGN2, ZNRF1, BTBD19, INTS4, PPP1R3C,
ZNF407, MAPK3, ERMARD, GSTM4, ATRIP, RBM4B, SELENOS, EIF2AK2, TSEN2, VPS37A, DUSP6, NOL12, ZBTB26, CDC42, DCLRE1A, GGCX, HNRNPDL, KCMF1, DIO1, CSNK1D, CCDC82, PDE4C, EXTL2, SLU7, PARP1,
EPHA2, ZNF789, DGKA, SARS2, LCMT1, LIMA1, F5, TMEM131, NUP58, IFNGR1, BLOC1S2, PHOSPHO2, RNF181, FKBP10, LTO1, PC, USF1, KCNB1, MAGOH, PLSCR3, EARS2, TTC38, CIAO2A, C2, TRMT13,
DEXI, FIGN, TMEM203, NUP153, DEF6, EMC3, NINL, LNX2, ZNF425, ZRANB3, MRPL19, ZFP91, UBXN1, KARS1, ORMDL1, BOLA3, RUNDC1, TOR2A, ERI2, PEX1, C2orf42, THSD8, EEF1AKMT4-ECE2, NAA50, NCOA7,
TMEM258, ISY1, SPRED1, ATF3, UNC50, MBNL3, TBX3, PIK3R1, LYPLAL1, COPS7B, THAP12, MIEN1, RANGAP1, DYNC2LI1, WHAMM, SNAP47, HAS3, PCIF1, THUMPD3, LGR4, DBI, AHSA2P, FAM216A, PTOV1, PDLIM5,
RWDD1, TRAM1, ZNF703, PSEN1, ABCF2, SLC2A4, CNIH2, SEC23B, DNM1, HIF1A, ZNF721, SMC3, TMED5, RNF213, OGA, MIER1, ZSWIM3, MATCAP1, KLF16, CREBL2, DHPS, DEPDC5, PUSL1, CSTPP1, ZNF561,
AKAP9, MED4, CDIN1, SIPA1L1, XRCC2, SYDE2, EPM2A, EXD3, ALKBH6, PARN, EIF3A, PNPT1, CIMIP5, USP40, NPRL2, UBE2E1, KMT2D, BTAF1, UQCRC2, PHB2, ANKRD50, MTFR2, MAPK8IP2, H3-3A, BORA,
ZNF528, DDX18, CPOX, ERCC8, RAG1, TAF8, ZNF837, TMEM59L, INTS9, AJUBA, INTS14, TRMT1, MSL1, TTC32, EEF2K, CSNK2B, ACBD5, NUP62, COG7, CLEC16A, DNAAF1, EXOC8, RELCH, DSCC1, CP,
SHC1, PRELID1, VMA12, CCDC125, SEPTIN10, CETN3, ST3GAL6, TBC1D9, BZW2, MINPP1, ISG20, PHF10, VMAC, MRPL39, GEN1, SNRNP48, ATAD3A, HID1, IL1R1, ERGIC1, WDR20, UBR3, EIF4E2, RDH10, ARHGEF11,
TFPT, TPD52L2, MED9, POLR2L, GCN1, SMCR8, EPS8, ZNF367, ZNF581, VPS45, TIRAP, SKA2, ANAPC7, PLXNB1, TRAM2, FBXO34, TMEM222, CRTC2, IL6ST, TUBA1B, ANXA4, ZNF747, HDHD2, STK4, S100PBP,
ANAPC4, FOSL1, ZNF593, CYB561D1, TMCO6, RNF227, ZNF554, YARS1, ARL2, PSMC4, FAAH, RETSAT, PDE8A, NCOA3, ZSCAN32, FHIP1A, HAUS3, SPRYD4, TSC1, EPG5, GOLPH3, FRAS1, EBPL, MRPS35, CHPT1,
RBM15B, HNF4A, RSRC2, ERLIN1, ZNF280D, KCTD9, RDH14, C22orf46P, AP1G1, FAM222A, RASSF7, DENND4B, LHFPL5, MARCHF7, DDX49, CDC14A, FBXO32, DHRS1, LRMDA, QDPR, ING4, UVSSA, HDGF, ITPRIPL2, DTL,
CHD2, SLC25A35, SRSF1, SKIC3, E2F6, AKR1D1, MARS2, LSM10, DERPC, LTAP1, ELOF1, GTF2B, XPR1, RPS10-NUDT3, MTG2, PPP2R5E, TMEM139, ORC6, TMEM59, ZNHIT2, EIF2B2, ASGR1, MPRIP, SLC7A7, SPHK2,
KPNA4, APOL6, EIF2S1, NEDD4L, PRCP, TRAPPC2B, FTH1, SEC14L5, VASP, SEC11A, HEATR5B, COX20, HSF2BP, HTR1A, NDUFA5, MTHFD1, ALDH1A2, MLH1, ANKRD1, TMEM120B, MEIS1, MRPS18B, SPECC1L, FOXN3, NCOA4,
ALAS1, TRAPPC6A, DCAF16, TESK1, CNBD2, LRRC28, PPP6R1, CDK13, NEDD9, SLC37A3, PKP4, GTF2A1, RMND1, HAUS5, TUBGCP3, ETFDH, RETREG2, GZF1, NDOR1, GPN3, GEMIN7, PMS2, PPP1R13L, RNF145, ALG10B,
IDH3G, PDZD8, MLLT1, CRAMP1, PLPP5, ANO6, ACY1, YPEL2, FAM228B, ZNF501, NID1, ZSWIM8, CENPU, BCAR3, DDIT4, SYNJ2, ACSL5, INTS1, ARFIP2, C1orf159, KHDC4, SMG7, ANKRD13C, UGDH, GRB7,
MTERF3, ARMC6, ATP6V1D, TCEA2, HNRNPAB, UQCRH, MAD2L1, ELL3, TMED8, LRRC46, PFDN2, DNPH1, PUS10, TPX2, STMP1, EEF2, TDP1, ZNF714, TCTN1, TTF1, GORAB, KCTD10, EIF4G2, SGO1, C1RL,
RNF5, TMEM179B, KLLN, PPP1R3E, RBM45, MATCAP2, SEPTIN7, LGALS8, CCNB1, NUS1, PPP1R15B, CAT, KEAP1, HARS2, EP300, CCDC92, CCNDBP1, VCPKMT, KIF21A, PRICKLE4, P4HB, RGL2, C21orf58, INTS6, LMTK2,
PPIP5K2, NSUN6, DNAI4, PLK3, C2CD4A, INKA1, ADSL, INAFM1, SLC44A1, ABCB10, POLE, WIZ, ALDH3A2, ANKRD13A, TXNDC12, FMO5, SLC17A5, EIF2AK3, PRMT7, PARP9, DCDC2, REEP6, GTF2E1, TBC1D2, ITGB3BP,
CNOT2, PTPN23, FBXO15, HAGH, SMAD5, MRM3, GAMT, TTI1, INPP5B, TIMM23B, TRIM4, RPLP0, ZNF491, ZNF230, DCTN3, PYURF, SNX17, TMEM41A, THAP1, PSMD12, C1orf50, DPH6, DTD2, TSNAX-DISC1, DARS2,
TANGO2, ATG5, BANF1, SGF29, SLC1A5, KAT2A, TMED7, OSBPL11, TMEM101, SPA17, CLCN2, RPL13, ATP5F1B, POLR2K, NHLRC2, ST3GAL1, TGS1, VPS53, USP14, PDCD2L, THAP11, XRCC6, MRPS24, SLC25A22, DHX35,
PHAF1, REX1BD, SNX33, FMR1, ABAT, TRAP1, NSG2, SHLD1, DHX16, BPTF, SUGCT, TMEM67, IL5, CYB5R5, ACAD9, PPIA, EPN1, CDC27, LACC1, NPPB, ZNF451, BLCAP, SLC25A32, SEC13, MADCAM1,
NMT1, PIK3C3, RPL17-C18orf32, GABARAPL1, UBALD1, AGPAT5, POLE3, GAS2, INO80B-WBP1, PMEL, RECQL, PIMREG, CKAP2, MAZ, CCDC97, SOCS4, SLC9A1, NOL8, GTF3C4, ZBTB35, KIF23, CIPC, EFNA1, CWC15, ZNF614,
NFS1, YWHAQ, RESF1, ABCD3, NOP58, BAZ2A, OGDH, AKIRIN2, UCP2, DEPDC1B, NUFIP2, UBE2M, TBC1D13, CASC3, GALNS, CAPN10, PBX3, MYO19, CEMP1, FAM24B, MAFG, RCOR2, HMGB1, AP3M1, ZFYVE26,
GNPTG, DISC1, ATAD2B, SERINC3, OSBPL2, BIN3, REXO5, CAMKMT, UNC5CL, GLE1, TCTA, TSFM, TRIM24, PAAT, DECR2, MED24, NDUFB9, STOML2, RIF1, FAM133B, EIF4G1, DLGAP5, NEU1, R3HCC1, SOX13,
PRKAA1, HPS5, BAG5, ORC2, RPF2, GDNF, UBE2G1, MED8, TUSC2, VSNL1, GORASP2, RPL10A, RTKN2, WDR5B, ARHGEF18, ADM, SPHK1, MRPL33, DPH1, CEP57, CLCN7, ADPRS, EIF4A3, SOWAHC, MAP3K9,
DNAAF5, MRPL20, CIAO1, GUF1, CD320, CCDC126, PARD6B, PDE6D, ZDHHC14, TM7SF2, ZBTB46, BRIP1, COX17, SESN1, TOP2A, SMPD1, ZNF248, CISD3, SYVN1, ASF1B, ABHD18, C6orf136, KLHL20, SLC38A2, POP1,
BLOC1S3, HRH3, FAAP24, CCDC57, LRPPRC, RACGAP1, HS3ST2, SCRN3, C1orf232, EXOC2, SEH1L, VAT1, EHD1, UBOX5, PIAS1, PSMD1, CCND1, PRKAB2, NDUFAB1, SLC33A2, ASB8, PSMD4, DENND5A, WTIP, GLRX3,
BRD8, EHMT2, GHITM, DNAH14, DGKG, UBE2D1, ANKRD23, ATP13A4, PHGDH, COXFA4L2, IDE, GTF2H1, PLEKHA8, SGK2, YIPF1, POLR2A, GPLD1, RPS19, EGR1, RPF1, MRPS25, ANKHD1, INTS13, ZFYVE27, TRAF6,
RALA, VPS35, G3BP2, NIPSNAP2, FBL, MAF, DOLK, RYK, WDR46, PIH1D1, COA8, MZF1, DEPDC7, WWP2, APAF1, FANCI, TAOK1, BIRC6, METTL13, UBXN7, EEFSEC, SCLT1, UTP25, PITX3, CASKIN2,
ILRUN, DNAJC1, CDKN2AIP, ZNF503, HNRNPUL1, ZKSCAN4, MLYCD, H2AC11, SNRPC, ARHGDIA, ATIC, SLC30A7, ABL2, WDFY1, NFATC3, POLR3F, NPAT, USP7, ATP5PD, PPP1R11, GCSH, WEE1, DNA2, HSD17B12, FAM169A,
BICD2, GCLM, MDH2, HIPK3, MISFA, MRPL36, PSMB10, SURF4, KIF20A, SYT14, ATG12, PIM1, THOC1, PRELID2, SMC5, CCT4, ZSCAN29, UBE3D, HSD17B8, NAT9, TSLIG3A, CELSR1, HNRNPA2B1, CLTB, BCKDK,
SLC28A1, TCERG1, CENPL, RNF167, TRIM26, ATP2A2, QPCTL, PUM3, MROH8, FAM53C, WDR24, ALG8, DNAJC25, ABI2, RABEPK, FNTB, LAMB2, THUMPD2, SLC20A1, PMPCB, ADAT2, HEXIM1, SLC16A3, EOLA2, CDC42SE1,
AKAP10, ETV4, NPLOC4, GBF1, PCNA, RNPS1, NDE1, ASB6, METTL25, TMSB10, MYADM, TMF1, ORC3, SIX4, ZNF207, PPP2R1A, NAGS, FAN1, NAGK, CASP10, UTP23, RPS6KB2, RAMAC, ENC1, SRC,
XPC, HCFC2, BBX, POLR3A, NOL9, CS, SLC39A11, HYOU1, GLRX5, PYGB, SLC7A6OS, PTGR3, SUGP2, HERPUD1, TOR4A, SDHAF1, PINK1, GNAT2, ATP5MJ, FBXL9P, APOA2, KMT2B, APOC3, HELB, ZC3HC1,
ZSWIM1, TICAM2, METTL15, PTPN12, ZNF391, ATRN, UROD, SH3TC1, PPAN, GSTCD, EFCAB14, FBXO25, CAPS, RNASEK-C17orf49, ZNF284, GPX4, CASP9, DPM1, TRMT10C, ANAPC2, SUPT5H, POLH, CUL2, ZNHIT3, BAZ1B,
SYNRG, CNBP, C10orf143, MRPL22, ZNF460, NMNAT1, DDX41, KIF2C, GATC, SNAP29, LNPEP, DHDDS, SAP30, CDC23, COMMD8, PSMD8, UBA2, DEDD2, FOSL2, EIF2B3, STC2, SPAG4, TMA16, PAQR4, H2AZ2,
NME3, MCAT, UTP4, PHF13, NUDT19, POLR1B, UGGT2, TUBE1, FAM149B1, USP35, ST20, JSRP1, ASAP1, MIR1915HG, ALCAM, GDF15, RFXAP, H3C1, ZNF587B, ZNF84, ATM, CALCOCO2, PIGU, CHTF8, CUEDC1,
DPP3, CLTCL1, NSMCE3, NTRK1, SKA1, UPP2, CBX1, PTCD1, TAP1, SNIP1, CSTF1, CGGBP1, FBXO28, HM13, COA3, NDUFB3, CLUH, LRP10, MDC1, RNH1, PCTP, ALDH2, PSMB6, BBS4, GATM,
MMS22L, SIRT4, PIGT, ZNF286A, H2AC20, TMEM43, TIMM9, SH3BP2, POLA2, LAMTOR5, VAV2, PFN1, SLC39A8, CASP3, INSIG2, PTTG1, SLIRP, MAD2L1BP, GOLT1B, ARF4, C18orf54, FOXN2, NR2F1, EFTUD2, FBXW2,
PCGF1, TRPM7, MCM2, NABP1, XPO6, FAM168A, LEMD3, SPC25, ZNF473, GAB1, SUCLA2, MBTPS2, LRP6, RXRB, SEC31A, HACD1, RNASEK, AKAP7, GPBP1, EDC4, CAMTA2, FARS2, BUB1, CENPA, VSIG10,
SNX5, TSC22D2, ETFB, CFAP96, DYNLL1, CDC26, GLT8D1, RPL7, CLNS1A, TRUB2, ALKBH2, TMEM141, HNRNPUL2, GUK1, MOB3A, COX10, APBA3, ZNF576, ZNF10, PROZ, QRSL1, CATSPERG, POFUT1, RMI2, FCF1,
PWP1, NUBPL, INF2, SH3GLB1, ATF6, ZNF615, PMS1, C11orf98, UBL7, MRPL18, PURB, TMEM120A, C16orf95, MAN1A1, MED23, OSBPL10, CCNP, RPTOR, EDF1, ZNF778, UCHL5, ICE2, RPS18, CDC25B, WDR31,
KNTC1, RFLNA, MMS19, SEMA4C, ATP6V0E1, FMNL3, MRPS28, SPPL2B, MTFP1, GTF2H4, ELF1, SOD1, CLK2, CITED2, NDUFC2-KCTD14, NHLRC3, PTDSS1, SPATA2, DNAJC11, HIGD2A, IARS1, ZNF514, CDC45, SART1, PHACTR4,
CNKSR3, HACL2, TACO1, EP400P1, RSBN1L, RPS16, NECAB3, AFG1L, CHCHD1, NAPB, TIGD5, FNBP1, SZT2, TMEM128, NPAS2, SH2D5, FAM13A, WDR45B, SLC25A12, ESCO1, METTL16, UBE2F, NUTF2, ZFPM1, SYNE4,
ZGPAT, GNPDA2, HLA-DMA, MDM2, SAYSD1, GCHFR, STAT3, FKBPL, CCNB1IP1, SEC22A, ABHD14B, RAB4A, FANCL, C6orf47, DNAAF8, MCRIP1, MYBL2, TVP23C, SAXO1, ATF6B, DORIP1, TBCB, STX10, TBP, BAIAP2L1,
ATP5F1D, SLC38A5, VEZF1, WRNIP1, MCM4, FBXO11, FBXO36, HERC1, YTHDF2, HOXA4, CPEB3, PPP1R15A, SCAP, SLC25A28, PHB1, SPOP, HMGN2, GPBP1L1, ADGRG3, ERAL1, BACE1, CRLS1, TGIF1, SDF2, NEK7,
DNAJB4, MTHFS, RAF1, PFAS, ATG10, C9orf85, CHKA, PTCD2, EXT1, ATP5MC1, DGUOK, SACK1D, RELA, NAP1L4, ZNF174, PTPRS, FZD4, RABGEF1, SLC18B1, CLIC1, MRPS10, SPOUT1, PRDX2, ARFIP1, ELAC1,
THNSL1, MXRA7, USF2, EIF4H, ALDOA, KANSL1L, MCFD2, ABR, THRAP3, PEX6, CABIN1, CCDC90B, LMLN, SLC5A3, KIDINS220, C19orf47, NSMCE4A, SRSF11, SH3KBP1, C2orf15, PPP4C, CASP8, TRIP13, CCDC66, RBM3,
PARG, PTCD3, FAM110A, RORC, C8B, IRF2BPL, TMEM69, TTPAL, ZNF414, ARSG, PACSIN2, WDR48, PGP, CCNL2, LAMP1, GLI4, NUP214, C2CD2L, DGLUCY, DPP8, PPIL3, ARIH1, SSBP1, ZNF26, ING3,
ZNF34, CDKN1A, NRF1, ZNF500, POLDIP3, GLI1, SF3B3, UTP11, CAMTA1, ERCC4, TRIM41, ZNF101, AP5Z1, TFB1M, RWDD4, CCNI, RGS11, WDR83OS, ZMYND8, SGSM2, IL17RB, ING5, SLF1, NET1, SDCCAG8,
ITGA2, TGDS, TMEM97, SRRM1, IZUMO4, GADD45B, METTL4, CDC42EP1, CLYBL, EXOSC10, RANBP2, USP31, ZNF296, MTHFD1L, RUNDC3B, ZNF627, UBB, CHTOP, LDAH, PPP1CC, CNOT6, KANK1, ZNHIT6, ADCK5, GMEB2,
HNRNPLL, NBEAL1, SEC61B, IMP4, CWC25, IP6K1, ELP2, GDAP2, CDH15, AARSD1, USP30, C12orf76, FASTKD5, PRR3, FKBP14, ERVK3-1, BARHL1, SLC25A20, H2BC4, TRIM33, MED1, LIG3, PEMT, TOP3B, SCGN,
HK2, EPM2AIP1, NARF, TRIM39, NDRG1, P3H1, C16orf46, FAM241A, CD274, RFWD3, ATE1, CEP95, TNPO3, RINT1, RNMT, EIF4A1, COQ8B, PLD3, MFAP1, STARD6, SMOX, PSMB7, RPL9, BORCS7, VARS1,
IGF2R, MED20, GRM2, NDUFS7, ATXN1L, GRK3, EEPD1, CHEK1, DCP1B, ZNF570, DLX6, ZNF605, IRF2BP2, RHCE, ZNF321P, AP3S1, PTPN6, GJB1, PCNX4, SIK2, SAMM50, FLII, PCED1A, MTR, RSRP1,
NT5C, AP3S2, BRK1, CHUK, TMEM223, ZNF878, PDE11A, PSTK, PPM1H, IGF2BP1, METTL5, OBI1, MRPL49, MRM1, NAGPA, COMMD3, RAD54B, VPS54, TIPE1, CPSF7, CRIM1, MMP11, ZCCHC4, BARD1, CENATAC,
IVNS1ABP, PLD6, TSR3, ECD, TERF2IP, OGFOD1, YARS2, ATP11B, NFXL1, WAPL, DNAAF2, PIM3, RPS27, NFYB, IL4R, HASPIN, TTC23, YJU2, BCLAF1, GBA1, ZNF621, TRIM7, EEF1B2, SDHAF2, BRD2,
RPS7, JKAMP, YBX2, PRDX3, SRP68, AAAS, ZNF816, DIAPH3, TSLIG2, UBE2J1, ODAD4, BAP18, LSM6, NUP54, RAB24, ACAD10, TK2, KPNB1, SERP1, SYF2, RAB18, LACTB2, AKAP1, TRMT5, DTYMK,
MLX, MRPL35, ACP1, DLST, FAM234A, AFTPH, GLUD1, SSNA1, RPAP1, REPS1, PPP3R1, GFI1B, ARRB2, MMUT, SEC14L1, IFT56, IPO13, TAOK3, TXNRD1, TSPAN4, PIDD1, ANO7, HTT, DMTF1, MDN1,
SMC6, LRRC40, TFAP4, MRPS18C, TIGD4, RIPK2, DECR1, ZNF324B, PEDS1, CCNL1, STXBP4, PPIL4, PRRT1, CRY2, UFL1, ZNF629, PNRC1, CNPPD1, MINDY2, ALG9, ACTR8, TKFC, PRR11, CCL20, GVQW3,
THBS1, SLC19A2, KANSL3, UBA3, PSMD13, TSSK3, ARHGEF12, ADAM9, SPSB2, DYNLT3, KLB, TSNAX, UTP20, YWHAE, ZNF688, CHMP3, CDCA5, OTUD3, BANP, ORC1, TANGO6, STAM2, BCAT1, IER3, ZNF205,
HSPB9, ERLEC1, EIF4A2, ZNF226, STN1, SLC17A9, GLA, KRR1, DBF4B, MAPK8, UTP3, CAB39L, FBXO48, ZNF496, RNF38, USP42, RPUSD1, TRIM29, PET100, LENG1, LIN54, H4C1, FRS3, TM2D1, SRCAP,
FAM229B, NCAPD2, MOCOS, ZC3H3, NELFE, SNRK, DNAAF9, DSN1, KIF15, CHCHD5, GRWD1, ZFAND1, SMPD2, DEPP1, IMMP2L, PREPL, DPY19L3, OS9, AP3M2, ZNF783, ZBTB14, EIF5B, FSIP1, CREB3, SFSWAP,
SIRT1, FADS2, SCD, LIPT1, SREK1IP1, UBXN2A, GABARAP, VPS13B, TMX4, RAB11FIP3, LCLAT1, ZNF19, ARID4A, OGT, LRIG3, TBC1D10B, BIVM-ERCC5, SLC49A4, INCA1, CD164, ZNF324, FNBP1L, TUT1, PAXBP1, LY6G5C,
LETMD1, DHCR24, FAM32A, LIG4, AAMP, CEP112, ELF3, PRR7, BPNT1, PIGN, WNT2B, TRIM23, FKBP1B, PIP4P1, NR1D2, ZNRF3, NDUFAF1, FBXW9, ANKRD46, CLINT1, ZSCAN22, ABHD16A, EXOSC8, ERCC6L2, UNK,
NUCB1, FAM20A, CCDC28A-AS1, TMEM68, ZBTB1, XRCC3, SLC31A1, IFITM2, PM20D2, PLBD2, MSL2, FABP1, RPL3L, AAGAB, SACK1G, CEP350, CCDC28A, NUDT2, BRI3, HAT1, CEP89, WBP4, C9orf78, CD276, SOCS6,
NUP50, EZR, ERLIN2, TTF2, TSN, SRSF5, TULP4, ANAPC16, IPO11, IRGQ, PDCD6, SLC2A1, NEMF, MED18, ST13, TXNL1, SPATA13, AP1AR, TRAPPC4, RNF113A, KLHDC3, TNKS, PHAX, SDHAF4, RTF2,
SERPINA1, GSTK1, ATAD3B, GPT, ZNF830, MRPL4, CUL3, NOXO1, VMP1, DOCK4, TRIB1, YY1AP1, ZBTB24, MTFR1, MYL12A, CMTR2, PFDN6, NAA38, API5, TAF4, DCAF8, CYB561A3, LRP1, TCF7L2, ASXL1,
MUL1, ITPKC, DCAF4, ATP6V0A2, TMEM18, PIK3C2A, CCNG2, GALK2, RFC5, HIRIP3, GOT1, TJAP1, CCSER2, ZBTB18, FASTKD2, SENP7, NR6A1, DNAJA2, TCP1, JMJD4, FAM120B, EVI5, NIF3L1, CMSS1, SRRM5,
COMMD9, CFAP119, C2orf76, CCS, POLR2B, SNX4, ZNF350, SLC25A39, MEMO1, KLHL11, CPS1, DDX24, FBXO31, PIF1, C1D, ADAM17, PRPF38A, PTDSS2, YIPF4, TAF1A, BAG6, UQCC4, CZIB, RNF111, C4BPA,
UBR4, ACSL6, ARHGEF28, AP3D1, PTMA, PGAP2, RPS15A, STK25, ATF2, INHBE, CDC20, CCDC148, PRDX5, HSPE1-MOB4, DUT, TCP11L1, CATIP, TRPC1, SAR1A, TRIR, C5orf63, KRT8, ANKLE2, ZNF639, ACSS2,
TOLLIP, COX4I1, ZNF221, SMAD2, TMEM140, MRPL58, DDIAS, ZNF70, NKD1, FBF1, RNF220, GPT2, R3HDM2, LNPK, APOLD1, BDP1, SLC39A9, TSLIG1, H1-10, LOC112694756, CDKL4, DIMT1, ABCA7, KDM6A, ALAD,
CHRD, YIPF2, APRT, ZNF555, DIABLO, RHBDF1, KLHDC7A, TIMCC, SRSF2, OXLD1, TMEM232, ALMS1, RPL14, DNAJA3, MAMDC4, MLEC, LARP1B, ADGRG6, SOX9, RCL1, RPL24, SNRNP70, EEF1E1-BLOC1S5, DBT, POMT2,
INO80B, DGAT1, R3HDM1, PPP2R5A, ALKBH1, CLN3, MELK, HNRNPD, CARS1, GTF3C1, PPP4R3B, ABRAXAS2, C4orf46, TM2D2, EIF2A, GMPPB, DDX54, SIRT3, SEC63, HROB, DCAKD, TUBGCP6, MAEA, TMTC3, PANX1,
TBCD, FAM161B, LGR6, TADA2B, RAB7A, MYCBP, CDR2, TRAPPC12, SLC6A6, SLC30A1, TLE4, SPIRE2, NUFIP1, RAN, TMEM182, ZFYVE21, ZNF510, PLIN3, JAG1, NGDN, SAMD10, C8orf82, TRIM14, GOSR1, GPR35,
GCDH, EVA1A, VAMP8, MAP3K14, COX8A, BKGD, SRD5A1, FAM161A, SLC67A2, ZCCHC9, GOT2, WDFY3, XPO5, SLC7A2, MBD1, NUP37, SOX7, ATP6V0A1, VPS33A, SLC25A11, CCDC88A, RANBP6, BIRC5, PITPNC1, KDM8,
KLC4, UBTD1, BPIFB2, ZNF181, RPL13A, PCSK9, PCBP4, ANKRD49, MORC2, TMUB2, IL17RC, HYKK, ANXA5, ATP5ME, MITD1, PSMF1, HIGD2B, CCNE2, ADGRE3, AATF, BUB1B, LIN28A, LAMTOR3, TYW3, COPG1,
NFAT5, CAGE1, ANKRD54, MPND, ZNF846, AURKB, CEP55, PSMG4, TMX3, POU4F2, SNRPD3, WRAP53, POLDIP2, JMY, SLC51B, ZC3H10, PCLAF, ANAPC10, APOL2, TUBB4B, ACAD8, ADPGK, PRPF6, WDR81, FAM222B,
GFUS, ZNF180, RPS28, MCCC2, F2, TPRA1, ATF4, SELENOF, CLPB, WDR43, PPP1R16A, KANSL2, CES2, OSBP2, PLEKHJ1, ZNF646, PRKCA, CDK12, MGAT2, DXO, HIRA, ATP5F1E, MON1A, SPRED2, ARL4A,
PTGES3L, PXT1, PUF60, AMD1, SPG7, RBM33, CALM3, IER2, RIMOC1, CRLF3, KPNA1, SIKE1, STARD9, RRP1B, DUS2, MTMR10, DHX8, CCDC150, VRK1, MICOS10-NBL1, AIRIM, TRIP11, PLXDC1, MAN1B1, MOK,
DDX31, HSPD1, ARID1A, EIF4EBP3, KGD4, GATAD2A, HSPA4, PDIA5, PSMB4, EIF3K, SLC2A4RG, ISG15, NOCT, LIN9, GINS1, ERC1, ZNF709, WDR11, MED30, TEX2, IDH3B, ZBTB7B, DCLRE1B, MTIF3, ACTR1A,
CTNNB1, SLC25A36, CDKL3, EPHX1, DHRS2, ACAP3, ZNF680, TOR1AIP1, C3orf86P, CBX5, ACVR1, MIS18A, CNPY2, TRIM27, ESYT3, GINS4, EZH1, STK40, TMEM134, LPXN, PSD, OTUD6B, TMEM177, PCID2, ABHD14A-ACY1,
EPB41, E2F4, CFAP210, MVD, VPS72, ATXN2, DDX19A, PRPF40A, ASPH, GALE, STYXL1, SLC25A15, SYNGR2, SLC30A6, KIF20B, MYD88, POLRMT, FERMT1, BBIP1, NOC4L, CPEB2, AAMDC, PRKCZ, RBX1, FAM204A,
CAND1, BIRC2, ASF1A, AGFG1, UBAP2, SLC6A12, CTU2, EXOSC1, GAPDH, KLHL18, G6PC3, KCTD20, UBE2Z, IMPDH2, GPATCH8, EPHX2, PLS1, TEX261, ZNF786, LMO4, GOLGA3, CNOT1, EEF1AKMT4, COMTD1, IRF2BP1,
RABGGTA, CENPS, GLB1L3, NUDT4B, PPM1N, CTR9, ZNF184, CNPY3, GTF3C5, UBA6, PIWIL2, HMGN4, KHK, WDR36, TEPSIN, DNAJC27, CWC27, PHTF1, EDEM3, RAB5IF, PGM2, COMMD2, PRRC2B, CHP1, HPN,
TXN2, GMPS, DNM2, PML, ZDHHC16, WDR35, CCAR2, ZNF133, CCDC124, NCSTN, AFG2B, CYBA, NPDC1, DUSP1, IGHMBP2, TAF12, ZNF79, AFG3L2, ZFP36L2, MTUS1, SEZ6, ARL14EP, ACAP2, NCBP3, SHKBP1,
RTN4IP1, SMIM14, MCM5, SCFD1, UBR1, SNX29, MRPL9, PBX2, TRMT61B, SAFB, UGT2B4, ZNF346, ATAD5, DHTKD1, NUP205, KPNA2, RPLP2, TBX2, COPS6, VMO1, DDX27, WDR26, CATSPERD, KDSR, VPS13C,
COMMD3-BMI1, SLC44A4, GPR158, SNF8, SGPL1, PDGFB, CSPP1, MORN2, RCCD1, RBIS, TOMM6, KIF11, PLCL1, DFFA, CYP20A1, COX14, TCF19, DCUN1D3, MSH5, NPHP1, SMCHD1, UMPS, TMEM51, OTUD7B, RPL23,
TAF3, ABITRAM, NDUFB1, RFC2, RBM48, ZNF263, UBE2C, ANKS1A, TPMT, NHSL1, MORN1, SRRD, LDLRAD1, CEP152, AP4B1, WDSUB1, ZGRF1, SLX9, NUP42, FOXK1, NAPG, ATF7IP2, CCDC6, ANXA2, GGA1,
DNAJC5, DIAPH1, CTU1, AMDHD2, ENDOG, URB1, SLC25A51, ZNF487, GSPT1, ZNF44, SYS1-DBNDD2, GSKIP, FRS2, RNASEH1, BAIAP2, SMG8, MRE11, WDR82, RNF214, CYB5R4, TRIM52, PSME4, MPHOSPH6, RFK, GPR3,
ANKZF1, BHMT2, SNX11, IKZF5, KAZALD1, NOL11, COQ6, ZNF770, CUL4A, GOLGA4, OGDHL, ZNF189, FTL, ZKSCAN2, FNDC3B, DAPK3, CDIP1, PNISR, TMEM175, ZNF805, SIRT6, FASTKD3, SEPTIN9, WDR37, COX15,
FBXO43, SFPQ, PDS5B, TRMO, EIF2B1, SKA3, CLASP1, NT5DC2, PIEZO1, CHERP, GABARAPL2, MKS1, SNAI1, CRNKL1, IRS1, OSBPL7, TKT, MX2, VRTN, KIFAP3, PRTG, PUS1, STX2, C4BPB, CTC1,
EPRS1, ITGB2, ZC2HC1C, MTRF1L, KRI1, QKI, KLHL24, ZNF706, SCAMP3, FBXO38, STAT2, ZPR1, GARS1, SDF4, PTPN11, TBC1D10A, ATG16L2, SH2B1, RAB35, MKKS, RPL29, MRPL43, MRPL54, UBE3B, SLC30A9,
LIMK2, VARS2, H2AZ1, NEIL3, POLR3D, NIT1, PPM1D, SERPINB9, GNPNAT1, TMEM268, NGLY1, PITRM1, RRP15, DRC9, COA6, AGPS, RALGDS, PTPN1, CKAP5, TTBK2, NCEH1, RANBP3, AP3B2, SUN5, DMAP1,
LIN52, RPSA, HJURP, CCT8, AKR1A1, TRA2A, HDAC4, PEX11B, ZNF512, CHMP1B, TASOR2, TSEN15, SULT6B1, MED14, ADGRF3, EXOC5, KDM5A, CC2D1A, GNB1L, ALDH6A1, CDK7, SMURF2, SYN3, NOXA1, WDR90,
ZNF791, PDAP1, ATPAF2, MPLKIP, RB1, AUNIP, SON, ACOT8, KRABD2, STX8, HMCES, CHMP7, DCTPP1, KLF11, DRG2, TOMM40, RRAGC, SGTA, C20orf204, TFRC, PDHB, RRP9, DNAJC9, TARS1, TIMM29,
FOXA3, MTERF4, ZNF625, AKAP3, CC2D1B, BTG1, CILK1, HACE1, ZFP30, RBM28, UNC80, CHMP1A, RABGGTB, UGP2, CRKL, SEC23IP, SPPL3, CORO2A, CIT, TRIM25, TNFAIP3, CPQ, PAAF1, SCAND1, BAHCC1,
RIOK3, EDRF1, ELOVL1, DCAF11, GPR19, TSEN54, MPST, CARHSP1, TRIM71, CHCHD2, BCL2L2, MAPK8IP1, ECSIT, NCOA1, ZNF408, BET1, BPNT2, CALR3, DMXL1, RBBP4, INO80C, CDKAL1, TGFB1, NUDT4, SETD6,
RPGR, RAB10, ADCK1, WNK1, NSMCE1, PHF12, ADAR, TRIM47, CANT1, FGA, CREM, AIDA, RPLP1, VMA22, DYNC2I2, SREBF2, RAB8A, BBOF1, RPL27A, WSB1, TMEM256-PLSCR3, DCAF13, MRPL52, DDB1, TXNDC16,
UQCC5, TTL, TP53BP2, PTCH1, USP20, TMEM131L, PLCG1, UGT2A3, RCC1, NDUFAF4, PDE7A, ACAT1, TTLL11, FAHD1, TSNAXIP1, LTV1, RHOG, AKR1C3, EFCAB7, PIGZ, RPS29, ZNF485, VGF, COPS5, PRDX1,
ACAA1, ZNF410, PLEC, CEP128, SKIC2, ELF2, GPR137, NIBAN2, SLC25A46, MAGEF1, GADD45A, EXOSC6, RHOB, MRPL1, IQCB1, PSMA2, SRRT, FOXM1, ABT1, ZBTB4, HSP90B1, CEP104, HEATR1, DPH5, UBXN2B,
PPP1R10, SLC26A6, HIBADH, NAT8, SELENOW, KANTR, PGBD5, NOP14, CAAP1, CMC1, BIVM, RCAN1, EXOC3L4, SLC38A12, MOB4, KLRG1, TRIP4, BSDC1, FGG, MAPK14, NIPA2, CUTA, SETD1B, NMRAL1, POLR1F,
SELENOH, EXO1, ACYP1, PCBP2, DCTN5, ZC3H18, LYAR, RAPH1, KLF5, GNPAT, HSPA5, STRN, ESF1, TRAF7, TBC1D19, H1-2, MGME1, PHPT1, SLC38A1, ESYT1, TMEM167B, CLPTM1L, PITHD1, PEBP1, FAM120AOS,
CRIPAK, MRTO4, C1QBP, DZIP3, FN3KRP, SCLY, MLXIP, ZNF439, UFSP2, WBP11, RAB21, SDC4, PPHLN1, STK32C, PGBD4, NDUFS4, TROAP, DNAI7, SEPTIN8, RHOA, VPS26C, YTHDC1, RC3H2, FAM3A, LRRC59,
LEMD2, CIAO2B, RAB3GAP2
